Organism: Gallus gallus
Source: Gene Ontology annotations
Aspect: biological process
Evidence codes: IEA electronic annotation

Genes annotated directly: involved in, IEA (6):
- ARG2 (arginase 2)
- TLR4 (toll like receptor 4)
- IL12A (interleukin 12A)
- IL12B (interleukin 12B)
- INFG (interferon gamma)
- NCKAP1L (NCK associated protein 1 like)

GO term: negative regulation of interleukin-17 production
Any process that stops, prevents, or reduces the frequency, rate, or extent of production of any member of the interleukin-17 family of cytokines.
Identifier: GO:0032700
Synonyms: down regulation of interleukin-17 production; downregulation of interleukin-17 production; negative regulation of Cytotoxic T-lymphocyte-associated antigen 8 secretion; negative regulation of IL-17 production
Parent terms: is a negative regulation of cytokine production; is a regulation of interleukin-17 production
Regulates: negatively regulates interleukin-17 production
